Organism: Homo sapiens
Source: BloodGen3 blood transcription modules
Method: co-expression across 16 blood transcriptome conditions

Genes (20):
- ANO9 (anoctamin 9)
- CDRT4 (CMT1A duplicated region transcript 4)
- DNAJC30 (DnaJ heat shock protein family (Hsp40) member C30)
- ELAVL1 (ELAV like RNA binding protein 1)
- IFT38 (intraflagellar transport 38)
- LOC285176
- LOC400464 (ubiquitin conjugating enzyme E2 Q2 pseudogene)
- LOC654000
- LOC730092
- HS.123119
- HS.298873
- HS.528873
- HS.554507
- HS.561493
- MRPL27 (mitochondrial ribosomal protein L27)
- NEK8 (NIMA related kinase 8)
- PATJ (PATJ crumbs cell polarity complex component)
- SERF1B (small EDRK-rich factor 1B)
- SNORD4A (small nucleolar RNA, C/D box 4A)
- ZNF789 (zinc finger protein 789)

Module: M15.85
Module aggregate: A3
